Organism: Homo sapiens
Source: Harmonizome dataset GO Biological Process Annotations
Set type: biological process
Association: gene-biological process associations from curated gene annotations
Measurement: association by literature curation

Genes (67):
- PSMC2 (proteasome 26S subunit, ATPase 2)
- PSMD3 (proteasome 26S subunit, non-ATPase 3)
- PSMB4 (proteasome 20S subunit beta 4)
- PSME2 (proteasome activator subunit 2)
- ANAPC7 (anaphase promoting complex subunit 7)
- PSME3 (proteasome activator subunit 3)
- ANAPC1 (anaphase promoting complex subunit 1)
- ANAPC5 (anaphase promoting complex subunit 5)
- BUB3 (BUB3 mitotic checkpoint protein)
- PSMB7 (proteasome 20S subunit beta 7)
- PSMA1 (proteasome 20S subunit alpha 1)
- UBE2C (ubiquitin conjugating enzyme E2 C)
- PSMC5 (proteasome 26S subunit, ATPase 5)
- PSMB5 (proteasome 20S subunit beta 5)
- PSMA3 (proteasome 20S subunit alpha 3)
- UBA52 (ubiquitin A-52 residue ribosomal protein fusion product 1)
- PSMB1 (proteasome 20S subunit beta 1)
- PSMB3 (proteasome 20S subunit beta 3)
- MAD2L1 (mitotic arrest deficient 2 like 1)
- CDC16 (cell division cycle 16)
- PSMD10 (proteasome 26S subunit, non-ATPase 10)
- PSMA5 (proteasome 20S subunit alpha 5)
- PSMD7 (proteasome 26S subunit, non-ATPase 7)
- UBE2E1 (ubiquitin conjugating enzyme E2 E1)
- PSMF1 (proteasome inhibitor subunit 1)
- PSMA2 (proteasome 20S subunit alpha 2)
- PSME1 (proteasome activator subunit 1)
- PSMD13 (proteasome 26S subunit, non-ATPase 13)
- PSMC3 (proteasome 26S subunit, ATPase 3)
- PSMB9 (proteasome 20S subunit beta 9)
- PSMA6 (proteasome 20S subunit alpha 6)
- PSMB2 (proteasome 20S subunit beta 2)
- ANAPC2 (anaphase promoting complex subunit 2)
- PSMC4 (proteasome 26S subunit, ATPase 4)
- UBB (ubiquitin B)
- CDC23 (cell division cycle 23)
- CDC26 (cell division cycle 26)
- PSMD2 (proteasome 26S subunit ubiquitin receptor, non-ATPase 2)
- PSMB8 (proteasome 20S subunit beta 8)
- CDC27 (cell division cycle 27)
- RPS27A (ribosomal protein S27a)
- PSMD5 (proteasome 26S subunit, non-ATPase 5)
- UBE2D1 (ubiquitin conjugating enzyme E2 D1)
- PSMD11 (proteasome 26S subunit, non-ATPase 11)
- ANAPC10 (anaphase promoting complex subunit 10)
- PSMD1 (proteasome 26S subunit, non-ATPase 1)
- PSMD6 (proteasome 26S subunit, non-ATPase 6)
- ANAPC11 (anaphase promoting complex subunit 11)
- USP44 (ubiquitin specific peptidase 44)
- CDC20 (cell division cycle 20)
- PSMD14 (proteasome 26S subunit, non-ATPase 14)
- UBC (ubiquitin C)
- PSMA7 (proteasome 20S subunit alpha 7)
- PSMB6 (proteasome 20S subunit beta 6)
- PSMD4 (proteasome 26S subunit ubiquitin receptor, non-ATPase 4)
- PSMC1 (proteasome 26S subunit, ATPase 1)
- PSMA4 (proteasome 20S subunit alpha 4)
- FZR1 (fizzy and cell division cycle 20 related 1)
- PSMB10 (proteasome 20S subunit beta 10)
- PSMD9 (proteasome 26S subunit, non-ATPase 9)
- PSMC6 (proteasome 26S subunit, ATPase 6)
- BUB1B (BUB1 mitotic checkpoint serine/threonine kinase B)
- PSMD8 (proteasome 26S subunit, non-ATPase 8)
- ANAPC4 (anaphase promoting complex subunit 4)
- FBXO5 (F-box protein 5)
- PSMD12 (proteasome 26S subunit, non-ATPase 12)
- MAD2L2 (mitotic arrest deficient 2 like 2)

Gene list: negative regulation of ubiquitin-protein ligase activity involved in mitotic cell cycle
Any process that stops, prevents, or reduces the frequency, rate or extent of ubiquitin ligase activity that contributes to the mitotic cell cycle. (Gene Ontology, GO_0051436)
Link: http://amigo.geneontology.org/amigo/term/GO:0051436
